# ribonucleoprotein complex biogenesis

Organism: Xenopus tropicalis
Source: Gene Ontology annotations
Aspect: biological process
Evidence codes: IEA electronic annotation

A cellular process that results in the biosynthesis of constituent macromolecules, assembly, and arrangement of constituent parts of a complex containing RNA and proteins. Includes the biosynthesis of the constituent RNA and protein molecules, and those macromolecular modifications that are involved in synthesis or assembly of the ribonucleoprotein complex.

Genes annotated directly (1):
- naf1 (nuclear assembly factor 1 ribonucleoprotein): acts upstream of or within, IEA

Further genes annotated to more specific terms (286):
exosc2, bysl, wdr36, krr1, eif2s2, mphosph10, nop2, rps12, nsun5, eral1, mdn1, rrp8, wdr74, nom1, fdxacb1, zcchc4, tsr3, utp15, mtg2, eif2s3, gemin2, rpl35a, rcc1l, bms1, gtpbp10,
bud23, LOC116406508, prpf18, gemin5, usp39, nufip1, eri3, khdc4, nop9, noc4l, ngdn, gtpbp4, LOC101733645, nhp2, znhit6, rpl7a, eif3h, pdcd11, dis3, wdr53, xab2, celf3, afg2b, pelp1, rps19,
ddx20, mettl15, mrto4, surf6, wdr18, yju2, eif3g, pno1, imp4, rpl7, srpk2, imp3, prpf39.2, puf60, eif3d, rps27l, rps19bp1, sart1, LOC100488585, rpusd4, rrp15, nop14, rcl1, eif3j, pwp2,
rps16, nsa2, pes1, ppan, ddx28, sde2, fbl, ltv1, exosc9, npm1, rbm5, prpf39, nmd3, rpl14, riok3, eif3l, mettl25b, ddx1, utp4, rps7, sfswap, tfb2m, mphosph6, eif3b, ddx21,
wdr75, utp25, gemin7, tfb1m, pop5, u2af2, wdr55, celf5, wdr3, XB5934250, nat10, eri2, dhx37, pwp1, LOC101733192, gar1, scaf11, lsm4, nopchap1, ddx10, rpusd1, exosc3, eif3c, rpl37, rpp40,
pak1ip1, utp6, aar2, rpusd2, prpf31, trmt112, mak16, rps3a, luc7l3, rps27, snrpf, urb2, tarbp2, grwd1, prpf6, nol6, cul4a, eif2d, mterf4, slx9, ddx47, ruvbl2, abt1, eif6, tsr2,
coil, strap, pih1d2, xpo1, esf1, nob1, rps9, lsm6, clns1a, riok2, utp14a, tbl3, sdad1, ngrn, denr, mcts1, mettl17, nol11, rps13, ftsj3, ptges3, urb1, nop16, LOC116410964, drosha,
fcf1, ybey, rps28, mrm2, shq1, pin4, rrp1b, mtrex, ran, nvl, eif3i, gemin8, eif5, wdr46, wdr12, snrpc, isy1, nop53, rrp7a, emg1, mtg1, riok1, znf574, mettl5, clp1,
ddx18, sf3a2, celf2, nol10, celf1, afg2a, rbfa, gemin6, eif3f, nol9, sbds, dimt1, LOC100144966, mettl16, rbis, rbm34, utp18, nsun3, pop7, eif3k, rplp0, exosc7, snrpe, srfbp1, snrpg,
luc7l, nip7, eri1, utp11, efl1, nsun6, dcaf13, LOC116408633, lyar, eif3a, ak6, rpl7l1, znf622, nop10, rpsa, kri1, bop1, rps21, srpk3, pop4, cul4b, ebna1bp2, LOC116408634, eif3e, snrpd2,
gemin4, ddx52, nup88, noc2l, wdr43, rps14, rpf1, lsg1, pih1d1, c1d, sf3b1, rexo5, srpk1, heatr3, rpf2, exosc10, mterf3, ddx31, snrpd3, ruvbl1, airim, exosc8, XB5772073, eif3m, snrpd1,
rsl24d1, celf4, luc7l2, prmt7, snu13, las1l, tma16, dkc1, rpl35, utp3, brix1

Identifier: GO:0022613
Synonyms: ribonucleoprotein complex biogenesis and assembly; RNA-protein complex biogenesis
Parent terms: is a cellular component biogenesis
Child terms with annotated genes: protein-RNA complex assembly (99); ribosome biogenesis (210); ribosomal large subunit biogenesis (51); ribosomal small subunit biogenesis (65)
